# Gliogenic_outer radial glia, Brain

Organism: Homo sapiens
Source: singleCellBase
Tissue: Brain

Markers, PMID 31619793 (39):
IQGAP2, BCAN, DBI, MT3, VIM, FOS, ALDOC, SOX2, EZR, TCIM, SLC1A3, NKAIN3, NPY, PLPP3, NTRK2, FAM107A, CST3, PEA15, HES1, SCRG1, EDNRB, HOPX, PTPRZ1, MIR9-1HG, CDO1,
PMP2, FABP7, IFI44L, CREB5, CLU, EGR1, TTYH1, FAM181B, SOX9, GPM6B, PON2, PTGDS, PTN, KCN

Papers: Organoid single-cell genomic atlas uncovers human-specific features of brain development
